Organism: Arabidopsis thaliana
Source: Plant Cistrome DAP-seq (O'Malley et al. 2016)
Assay: DAP-seq on native, methylated leaf genomic DNA
Peaks: 83
Target rule: peak summit from 1,000 bp upstream to 200 bp downstream of the gene start

Genes with a peak near their start (28):
AT1G30300 AT5G66817 PPC2 AT5G53045 AT1G21529 AT3G01980 AT5G01732 PHF1 ACR6 AT5G57535 AT1G61920 AT2G16586 AT2G01023 AT2G38820 AT1G04300 AT1G37113 AT3G21360 SNRK2.3 TROL SIRANBP XTH12 GDPD2 HCHIB HTA8 TBP1
AT1G30290 AT1G30016 AT5G53048

Regulon: AT2G20400 binding targets
Family: G2like
Product: myb-like HTH transcriptional regulator family protein
GEO sample: GSM1925295
